# positive regulation of cell proliferation (GO:0008284)

Organism: Danio rerio
Source: FishEnrichr library GO Biological Process 2018
Set type: genes annotated to a Gene Ontology biological process

Genes (51):
gng5, tipin, cntf, ccnf, areg, bmp4, cdkn1ba, il11b, pdf, csf3b, naa35, tgfa, gata3, ccnd2b, adcyap1b, ccnb2, si:ch211-286b5, eapp, il11a, nes, fgfr1b, cdkn1bb, fgf19, ghrh, pdgfba,
pax6a, barx1, si:dkey-204f11, ccne2, ccnb1, csf3r, ccnb3, ccna2, ccne1, emp2, ccnd2a, adcyap1a, pdgfbb, fgfr1a, fgf1a, pdgfaa, si:ch211-132b12, ccna1, ccni, pdgfab, csf3a, ccni2, il11ra, lifra, ccnj,
il23r
